adult spinal muscular atrophy
Rattus norvegicus, Rat Genome Database disease ontology annotations

A spinal muscular atrophy that is characterized by progressive muscular weakness and motor disability that typically presents in the third decade of life and has material basis in mutations in the SMN1 or SMN2 genes that are required for the survival of motor neurons.

Identifier: DOID:0050529
Synonyms: SMA4; spinal muscular atrophy 4; spinal muscular atrophy, adult form; spinal muscular atrophy, proximal, adult, autosomal recessive; spinal muscular atrophy, type IV
Parent terms: is a autosomal recessive disease; is a spinal muscular atrophy
Evidence codes: ISO sequence orthology

Genes annotated directly (1):
- Smn1 (survival of motor neuron 1, telomeric): ISO from CTD; ISO from OMIM; ISO from ClinVar PMID:17576681
